Organism: Canis lupus familiaris
Source: Gene Ontology annotations
Aspect: biological process
Evidence codes: IEA electronic annotation

Genes annotated directly (1):
- HDAC1 (histone deacetylase 1): involved in, IEA

GO term: hair follicle placode formation
The developmental process in which a hair placode forms. An hair follicle placode is a thickening of the ectoderm that will give rise to the hair follicle bud.
Identifier: GO:0060789
Parent terms: is a ectodermal placode formation; part of hair follicle development
